Varecia rubra: curated Gene Ontology annotations
Source: UniProt-GOA
Evidence codes: ISS sequence or structural similarity

mitochondrial inner membrane (cellular component, GO:0005743)
- MT-ND4L (NADH-ubiquinone oxidoreductase chain 4L): located in, ISS
- MT-CYB (Cytochrome b): located in, ISS
- NDUFA1 (NADH dehydrogenase [ubiquinone] 1 alpha subcomplex subunit 1): located in, ISS

plasma membrane (cellular component, GO:0005886)
- MC1R (Melanocyte-stimulating hormone receptor): located in, ISS

respiratory chain complex I (cellular component, GO:0045271)
- MT-ND4L: part of, ISS
- NDUFA1: part of, ISS

NADH dehydrogenase (ubiquinone) activity (molecular function, GO:0008137)
- MT-ND4L: enables, ISS
